# abnormal circulating gonadotropin level

Organism: Mus musculus
Source: Mouse Genome Informatics, Mammalian Phenotype annotations of single-gene genotypes

aberrant blood concentration of the peptide hormones that stimulate gonadal functions such as gametogenesis and sex steroid hormone production in the ovary and the testis

Genes whose perturbation gives this phenotype (1):
- Foxn1 (forkhead box N1): Foxn1<nu>/Foxn1<nu> PMID:11259083

Further genes annotated to more specific terms (109):
Trhr, Ube2q1, Gabbr1, Mrc1, Prlr, Vip, Npepps, Pou1f1, Prl3c1, Prop1, Lhcgr, Npffr1, Csnk1g2, Bmyc, Cdkn2d, Tmco1, Fshr, Drd2, Inhba, Psen1, Gdf9, Kiss1, Faap100, Tac2, Esr2,
Zglp1, Nos2, Irs2, Amh, Adcyap1, repro19, Gnrh1, Trpc5, Ar, Inhbb, Nr1h3, Ptdss2, Mirc33, Six6, Clock, Lats1, Hsd17b3, Foxo3, Mark2, Slc30a10, Fancl, Sod1, Xpa, Lep, Lhx9,
Cort, Sirt1, Chd7, Pcyt1b, Gnrhr, Cdk4, Tacr3, Ptgs2, Ghr, Taf4b, Mkrn3, Kiss1r, Vdr, Inha, Crebrf, Tgfbr3l, Six5, Ntrk2, Otx2, Npc1, Adrm1, Prl, Afp, Crtc1, Dhh,
Lin28a, Trim37, Cga, Pgr, Usp26, Acvr2a, Tnfaip3, Nhlh2, Mir205hg, Jund, Cpeb3, Tacr2, Olfm1, Kit, Tsc22d3, Lhx3, Mir205, Bcl2l2, Utp14b, Mir505, Pik3cb, Esr1, Chst8, Adra1b, Fancf,
Cyp19a1, Ggt1, Plk4, Agpat1, Sst, Nos1, Fshb, Lama2, Gpr3

Identifier: MP:0003361
Parent terms: is a abnormal circulating hormone level
Child terms with annotated genes: increased circulating gonadotropin level (64); decreased circulating gonadotropin level (57)
